microRNA: mmu-miR-200c
Species: Homo sapiens
Database: miRecords validated targets

Validated targets (2):
- ZEB1 (zinc finger E-box binding homeobox 1): PMID 18411277
- ZEB2 (zinc finger E-box binding homeobox 2): PMID 18411277
